Organism: Mus musculus
Source: miEAA, miRTarBase mature

microRNAs (4):
- mmu-miR-3082-5p
- mmu-miR-875-3p
- mmu-miR-139-5p
- mmu-miR-327

microRNA set: Cep68
